Organism: Bos taurus
Source: Gene Ontology annotations
Aspect: biological process
Evidence codes: IBA biological aspect of ancestor; IEA electronic annotation; ISS sequence or structural similarity

Genes annotated directly (2):
- PRMT5 (protein arginine methyltransferase 5): involved in, IEA; ISS
- TMED5 (transmembrane p24 trafficking protein 5): involved in, IBA; IEA

Genes annotated directly: involved in, IEA (6):
TRIP11 MYO18A VAMP4 GORASP1 GCC2 FHDC1

GO term: Golgi ribbon formation
The formation of a continuous ribbon of interconnected Golgi stacks of flat cisternae.
Identifier: GO:0090161
Parent terms: is a Golgi organization
Child terms with annotated genes: asymmetric Golgi ribbon formation (1)
